# dystonia 32

Organism: Mus musculus
Source: Alliance of Genome Resources disease annotations
Evidence codes: IEA electronic annotation

A dystonia characterized by onset of symptoms in adulthood, sustained or intermittent muscle contractions causing abnormal movements or posturing. The disorder is slowly progressive with eventual generalized involvement of the limbs, trunk, neck, and larynx, resulting in dysarthria and dysphagia. Brain imaging may show abnormalities in the basal ganglia that has material basis in homozygous mutation in the VPS11 gene on chromosome 11q23.

Associated genes (1):
- Vps11 (VPS11, CORVET/HOPS core subunit): implicated via orthology, IEA based on VPS11 (Hsa)

Identifier: DOID:0060939
Synonyms: DYT32
Parent terms: is a autosomal recessive disease; is a dystonia
